Organism: Homo sapiens
Source: Human Reference Atlas ASCT+B tables
Organ: large intestine
References: PMID:32160523 PMCID:PMC7155934; https://doi.org/10.1016/j.immuni.2020.02.001; PMID:24997029; https://doi.org/10.1007/978-1-4939-0897-4_3

Gene markers (4):
B3GAT1, ITGAX, KLRK1, NCAM1

Protein markers (4):
B3GAT1, ITGAX, KLRK1, NCAM1

Cell type: NK cell, large intestine
Located in: gut associated lymphoid tissue (GALT)/Isolated lymphoid follicles (ILF); gut associated lymphoid tissue (GALT)/lamina propria; gut associated lymphoid tissue (GALT) /lamina propria
